# Hypoblast-like cell, Embryo

Organism: Homo sapiens
Source: CellMarker 2.0
Tissue: Embryo
Condition: normal

Marker genes (2):
- COL4A1 (collagen type IV alpha 1 chain): experiment (PMID 33731924)
- GATA6 (GATA binding protein 6): experiment (PMID 33731924)

Papers: Blastocyst-like structures generated from human pluripotent stem cells. Nature 2021 (PMID 33731924)
